Organism: Homo sapiens
Source: Enrichr library PhenGenI Association 2021
Set type: genes mapped to variants associated with a trait
Resource: https://www.ncbi.nlm.nih.gov/gap/phegeni

Genes (301):
AADAT, ABCC4, ABRA, ACVR2A, ADH5P4, AHCYP5, AIMP1P2, AKR1E2, ANKRD7, ARSJ, BPGM, BPHL, CA8, CACNB2, CADPS, CASC15, CCDC192, CDC42P6, CDH13, CDH20, CDK4P1, CDK8, CENPF, CHCHD4P2, CHPT1,
CHST5, CHST6, CNTN4, CNTN4-AS2, CNTN6, COX6CP4, COX7B2, CPOX, CRBN, CRISP2, CRYBG1, CTAGE12P, CTNNA3, CTXN3, CUX2P1, DDX18, DEFB127, DLG1, DMD, DNAH5, DNM3, DOK6, EEF1DP3, EFNA5, EHF,
EIF4A1P12, ELAPOR1, EPS15P1, EXOC5, EXOC5P1, F13A1, FAM193A, FAM43A, FERD3L, FGD4, FGF12, FMO7P, FRY-AS1, FTLP17, FZD10-AS1, GABRA6, GABRB2, GABRG2, GALNTL6, GAS2, GLRA2, GLULP6, GOT2P1, GPM6B, GPR15,
GREM2, GRIK2, GRIN2B, GTF3AP4, GTF3AP6, HABP2, HAS2, HIBADH, HMCN1, HMGB1P12, HMGB1P46, HMGB3P3, HMGN1P19, HMGN1P31, HNMT, HNRNPA1P46, HNRNPA1P47, HNRNPA1P67, HPVC1, HSP90AA6P, HSPA4L, HTR1E, ICE1, IGBP1P5, IPMK,
IRX1, ITGA6, KAT14, KCNMA1, KCNQ5, KCNS3, KCTD12, KLHL14, KLHL29, KRT8P21, LAMA3, LARP1BP1, LINC00330, LINC00547, LINC00550, LINC00558, LINC00824, LINC00977, LINC01020, LINC01239, LINC01350, LINC01446, LINC02694, LINC02915, LINGO2,
LMO4, LMO7DN, LOC101927254, LOC101927687, LOC101928721, LOC101928923, LOC101929154, LOC101929484, LOC101929524, LOC101929608, LOC101929710, LOC102724528, LOC284294, LOC727896, LPIN2, LRBA, LRP1B, LRRC4C, LRRIQ3, LRRTM4, LTBP1, MAGEC3, MAGOHB, MAIP1, MAPKAP1,
MARK2P14, MBD5, MCPH1, MDGA2, MEGF10, MGAT5, MIR3688-2, MIR3924, MIR4275, MIR4293, MIR4422, MIR4510, MIR548AB, MIR6082, MIR921, MIR99AHG, MMP20, MMP27, MPHOSPH6, MRPS35P3, MSGN1, MTCO2P3, MTND2P21, MTND2P7, MTND5P4,
MYO10, MYO16, NAF1, NCK2, NCKAP5, NDUFA5P9, NDUFB3P5, NEBL, NFIA, NPR3, NPSR1-AS1, NRXN3, NUFIP1P1, OR11A1, OR7H2P, ORC3, PARP8, PART1, PAX3, PCDH10, PCDH9, PDCL3P1, PDE1C, PGBD4P8, PHLDA3,
PLCL2, POLR1F, PPARGC1A, PPEF2, PRNT, PSMC1P12, PTPRD, PXDNL, RAD1P2, RAP1A, RAP1BP2, RASSF2, RBFOX1, RBMX2P2, RGS18, RGS3, RHAG, RIMS1, RMST, RNA5SP105, RNA5SP112, RNA5SP188, RNA5SP189, RNA5SP208, RNA5SP301,
RNF150, RNF4, RNU6ATAC5P, RPL10P10, RPL12P34, RPL18P8, RPL23AP28, RPL23AP38, RPL23AP39, RPL23AP54, RPL26P3, RPL29P8, RPL35AP19, RPL35AP37, RPL36AP10, RPL36P14, RPLP1P4, RPS12P24, RPS14P7, RPS15AP30, RPS17P8, RPS26P13, RPS3AP9, RPS7P6, RPS8P3,
RPS8P8, RPSAP25, RPSAP44, RSL24D1P9, SDHCP1, SEMA3C, SEMA6D, SERPINB12, SERPINB13, SERTM2, SFTA1P, SGCZ, SHROOM4, SLC25A5P4, SLC4A1APP2, SMARCE1P5, SPANXD, SPATS2L, SPG7, SSTR1, STYK1, SUCLA2P2, SUCLG2, SUMF1, SYN2,
SYT9, TAF3, TBX15, TFDP1P1, TNFSF18, TNNI1, TOMM22P4, TPT1P14, TRHDE, TRI-AAT11-1, TRQ-TTG9-1, TRR-TCT4-1, TTC41P, TTC4P1, TTC6, UBE2E4P, UBR3, UGT8, VEPH1, XKR4, XXYLT1, ZFAT, ZFHX4, ZNF385B, ZNF618,
ZNF646P1

Gene set: Lipoproteins, VLDL
